Experiment (factor, cell type, genome): SIX5 GM12878 HG19
Species: Homo sapiens
Database: ChEA3, ENCODE ChIP-seq library
Content: genes bound by the factor in one ENCODE ChIP-seq experiment

Putative targets (1226):
AAK1, AAMP, ABCB8, ABCC5, ABCF2, ABCF3, ABI1, ABLIM2, ABRAXAS2, ACAD8, ACADVL, ACBD5, ACLY, ACOX3, ACP2, ACP6, ACSF3, ACTR1A, ACTR8, ADAM22, ADAT1, ADAT2, ADAT3, ADCK1, ADO,
ADSS2, AFG1L, AKAP8, AKIRIN2, ALG10, ALG10B, ALG12, ALG14, ALKBH3, ALKBH4, ALKBH8, AMN1, ANGEL2, ANKRD40, AP2B1, AP2M1, AP2S1, APBA3, APH1A, APLF, AQR, ARF4, ARFIP2, ARHGAP19, ARHGAP19-SLIT1,
ARHGAP44, ARID4B, ARID5A, ARL10, ARL6, ARPP19, ARSK, ARV1, ASB3, ASTE1, ASXL2, ATE1, ATF6B, ATG4A, ATG4C, ATL3, ATP13A1, ATP13A2, ATP5F1A, ATP5F1D, ATP5MF, ATP5MF-PTCD1, ATP5PO, ATP6V0B, ATP6V1F,
ATPAF2, ATPSCKMT, AUP1, AURKA, AURKAIP1, AZI2, B3GALNT2, B3GALT6, B4GALT7, BABAM1, BBS9, BCKDK, BDH2, BDP1, BET1, BIRC5, BIVM, BLOC1S5, BLOC1S5-TXNDC5, BMS1, BOD1, BOLA1, BRD3, BRD8, BRMS1L,
BSCL2, BTRC, BUB1B, BUB3, C2CD3, CAB39L, CALCOCO1, CALCOCO2, CALR3, CAMKMT, CAMLG, CANT1, CARD8, CARD8-AS1, CARS1, CASTOR3P, CATSPERG, CBLL1, CBR4, CBX1, CC2D1A, CCAR2, CCDC117, CCDC124, CCDC126,
CCDC142, CCDC146, CCDC150, CCDC157, CCDC163, CCDC18, CCDC191, CCDC22, CCDC25, CCDC28A, CCDC86, CCDC90B, CCNC, CCNT2, CCP110, CCPG1, CCT5, CCZ1B, CD2BP2, CDC26, CDCA8, CDIPT, CDK5, CDK5RAP2, CDK9,
CENPL, CENPO, CEP104, CEP290, CEP57L1, CEP97, CERT1, CFDP1, CFL1, CHAC2, CHCHD2, CHCHD3, CHCHD4, CHCHD5, CHCHD6, CHEK2, CHFR, CHM, CHMP4B, CHMP6, CHRAC1, CIAO1, CIAO2A, CIAO3, CIAPIN1,
CLDN12, CLDND1, CLEC16A, CLINT1, CLP1, CLPB, CLPP, CMAS, CNIH4, CNOT4, CNPY2, CNTD1, COA3, COMMD9, COPE, COPS2, COPS5, COPS7B, COQ10A, COQ4, COQ9, COX16, COX19, COX7B, COX7C,
CPAP, CPEB3, CPOX, CRADD, CREB3, CREBL2, CRK, CRTC2, CRYZL1, CSDE1, CSNK2A1, CSRNP2, CSTF1, CSTF2T, CTIF, CTNNBL1, CTNS, CTU1, CUEDC2, CUL4A, CWC15, CWC22, CWC25, CWC27, CYB561D2,
CYB5D1, CYP39A1, DAAM1, DARS2, DAZAP1, DCAF1, DCAF17, DCAF6, DCAKD, DCP1A, DCTN2, DCUN1D2, DDA1, DDX23, DDX47, DDX49, DDX51, DDX55, DEDD, DENND1A, DFFA, DFFB, DGAT1, DHPS, DHX30,
DHX33, DHX38, DIMT1, DNAJA3, DNAJB6, DNAJC17, DNAJC18, DNAJC28, DNLZ, DNM1, DNM1L, DOCK4, DPAGT1, DPF1, DPH2, DPH3, DPM3, DPP9, DQX1, DRC7, DSTYK, DYM, DYNC1H1, DYNC1I2, DYNC2LI1,
EBLN3P, ECD, ECH1, EDEM2, EDEM3, EEFSEC, EFTUD2, EI24, EIF1AD, EIF1B, EIF1B-AS1, EIF2A, EIF2B1, EIF2B4, EIF2D, EIF2S2, EIF3L, EIF5B, ELMOD3, ELOC, EMG1, ENOX2, ENTREP3, ENY2, ERAL1,
ERH, ERI3, ERLEC1, ERO1B, ERP44, ESCO2, ESPL1, ESS2, ETFDH, EXD2, EXO1, EXOC4, EXOC6B, EXOSC1, EXOSC4, FAM149B1, FAM168A, FAM185A, FAM193B, FAM234B, FAM32A, FANCG, FARSA, FASTKD1, FBF1,
FBXL18, FBXL9P, FBXO31, FBXO38, FBXO46, FBXO48, FBXO9, FBXW11, FCSK, FDPS, FEM1A, FEN1, FGFR1, FHIT, FKBP1A, FKBP1A-SDCBP2, FKBPL, FMNL2, FRG1, FSD1, FTO, FTSJ1, FUZ, FYCO1, GABPA,
GALK2, GALM, GAPVD1, GATB, GDAP1, GEMIN6, GFM2, GFUS, GGH, GGPS1, GHITM, GIN1, GLO1, GMPPA, GMPR2, GPD1L, GPKOW, GPR108, GPT2, GRK4, GRWD1, GSTCD, GTF2H3, GTF2I, GTF3C2,
GTF3C3, GTPBP2, GTSE1, GUSB, GUSBP1, GUSBP11, HACE1, HAUS1, HAUS6, HCFC1, HCFC1R1, HDAC8, HDHD5-AS1, HDLBP, HELQ, HEMK1, HIGD2A, HIPK1, HIRIP3, HMG20A, HNRNPA1L2, HOOK2, HSBP1, HSCB, HSPA13,
IER2, IFRD2, IFT20, IFT56, IFT70A, IFT70B, IGHMBP2, IGSF9, INCENP, ING3, ING4, INO80B, INO80B-WBP1, INO80E, INPP5B, INSIG2, INTS1, INTS12, INTS9, INVS, IPO13, IPO7, IPO8, IPPK, IQGAP3,
ISCU, ISY1, ISY1-RAB43, ITCH, ITPR1, IWS1, JMJD6, JRK, JTB, KAT2A, KAT7, KBTBD4, KBTBD6, KBTBD7, KBTBD8, KCNN3, KCTD10, KCTD21, KCTD5, KDM4D, KHDC4, KIAA0319L, KIAA1143, KIAA1191, KIF13B,
KIF15, KIF20A, KIF3C, KIF5C, KLHDC3, KLHL20, KLHL24, KLHL28, KPNA1, KPTN, KRABD3, KRR1, KYAT1, L3MBTL2, LAMTOR2, LARS1, LAS1L, LCMT1, LEMD2, LETM1, LGMN, LHPP, LIN37, LINC00235, LINC01530,
LMAN2, LMAN2L, LMBRD2, LMNB2, LPXN, LRGUK, LRPAP1, LRPPRC, LRRC41, LRRC47, LRRC8A, LRSAM1, LRWD1, LSG1, LSM10, LTN1, LUC7L, LUC7L2, LYRM7, LYSMD1, LZTR1, M6PR, MACC1, MAD2L1BP, MAN2C1,
MAP1LC3B, MAP2K6, MARCHF5, MARS1, MAU2, MBTPS2, MCMBP, MDH1, MEA1, MED11, MED15, MED18, MED23, MED24, MED25, MED27, MED29, MED6, METTL17, METTL23, METTL3, MFN2, MIB2, MIGA1, MIMS1,
MINDY1, MIR22HG, MIR2861, MIR320A, MIR3917, MIR3960, MIR4738, MIR611, MIR663A, MITF, MMACHC, MON1A, MORF4L1, MPI, MRPL1, MRPL11, MRPL16, MRPL19, MRPL20, MRPL21, MRPL24, MRPL3, MRPL32, MRPL34, MRPL42,
MRPL44, MRPL46, MRPL47, MRPL50, MRPL54, MRPS11, MRPS15, MRPS18C, MRPS22, MRPS25, MRPS26, MRPS31, MTERF4, MTIF2, MTMR8, MTMR9, MTR, MTRF1, MTTP, MUS81, MUTYH, MVB12A, MYL6B, MYLK-AS1, N4BP2L2,
NAPB, NARS1, NCOA3, NDC1, NDRG3, NDUFA13, NDUFA3, NDUFAF1, NDUFB10, NDUFB2, NDUFB5, NDUFS3, NDUFS7, NDUFV1, NEK11, NELFA, NELFB, NFKBIB, NFXL1, NICN1, NKAPP1, NKIRAS1, NME1, NME1-NME2, NMNAT1,
NMT1, NOC4L, NOL12, NOLC1, NOP14, NOP53, NOSIP, NPRL2, NR1D1, NR1H2, NR6A1, NSA2, NSD3, NSL1, NTAN1, NTHL1, NUCB1, NUDCD1, NUDCD3, NUDT13, NUDT21, NUF2, NUMA1, NUP107, NUP205,
NUP35, NUTF2, OGFOD1, OPA1, ORMDL3, OSBPL11, OVCA2, OXNAD1, PA2G4, PACC1, PAF1, PAFAH2, PAK2, PANK3, PAPOLA, PCED1A, PCID2, PCIF1, PCM1, PDCD10, PDIA5, PELI1, PEMT, PEX14, PEX26,
PEX3, PGBD4, PHACTR4, PHB1, PHB2, PHF13, PHF23, PIERCE2, PIGU, PIH1D1, PIK3C3, PLAA, PLEKHA1, PLEKHA8, PLPP7, PMM2, PNKD, PNPLA6, POGLUT2, POLK, POLR1G, POLR2J, POLR2J3, POLR3D, POLRMT,
POM121, POM121C, POP1, PPCDC, PPIB, PPIL2, PPME1, PPP1R12B, PPP1R13L, PPP1R7, PPP2R3C, PPP4R3B, PPP6C, PPRC1, PRAF2, PRCC, PREPL, PRIM1, PRKCSH, PRKN, PRMT6, PRPF19, PRPF31, PRPF4, PRUNE1,
PSENEN, PSMA2, PSMB1, PSMB4, PSMB5, PSMB6, PSMC3, PSMC4, PSMC5, PSMD10, PSMD11, PSMD3, PSMD4, PSMD8, PTDSS2, PTPN23, PTRH1, PTRHD1, PURG, PUS3, RAB1A, RAB1B, RAB29, RAB30, RAB3C,
RAB5C, RAB6A, RAB7A, RAB8B, RABAC1, RABL2A, RABL3, RACGAP1, RACK1, RAD18, RAD51B, RAD52, RALBP1, RANBP10, RANGAP1, RBBP9, RBL2, RBM28, RBM41, RBM5, RBM6, RCC1L, RCHY1, RCN3, RDH11,
RDH14, RETSAT, REXO2, RFXANK, RGS5, RIDA, RMND5A, RNASEH2A, RNF10, RNF121, RNF123, RNMT, RPA2, RPGRIP1L, RPIA, RPL12, RPL18A, RPL23A, RPL23AP53, RPL23AP7, RPL27, RPL29, RPL32, RPL32P3, RPL34,
RPL41, RPL6, RPL8, RPP30, RPRD1B, RPS11, RPS13, RPS20, RPS23, RPS26, RPS27, RPS3, RPS6KB2, RPS7, RPTOR, RRM1, RRP15, RRS1, RSBN1, RTTN, RWDD1, SAMD12, SAMD13, SAP30, SAR1B,
SART3, SASS6, SBDSP1, SCAF1, SCAMP3, SCAMP4, SCAND2P, SCNM1, SCYL3, SDF4, SEC11C, SEC13, SEC61A1, SEL1L, SERBP1, SERP1, SESN2, SETDB2, SETMAR, SF3A1, SF3B2, SF3B5, SFSWAP, SFXN5, SGF29,
SH3BGRL2, SHMT2, SIRT2, SIRT4, SKIC3, SKP2, SLC12A6, SLC17A5, SLC19A1, SLC25A19, SLC25A27, SLC25A53, SLC27A4, SLC31A2, SLC33A1, SLC35A1, SLC35B4, SLC35E2B, SLC37A3, SLC38A7, SLC38A9, SLC39A13, SLC39A3, SLC39A9, SLC4A2,
SLC68A1, SLC9D1, SLX9, SMARCAL1, SMCR8, SMG5, SMG8, SMIM11, SMPD3, SMUG1, SNAPC3, SNAPIN, SNHG12, SNRPB2, SNRPF, SNW1, SNX1, SNX17, SNX3, SPAG8, SPAST, SPC25, SPCS2, SPECC1, SPEF1,
SREK1IP1, SRRM2, SSBP1, SSR2, SSR3, STAMBP, STAU1, STK10, STK25, STK40, STMN1, STOML2, STRADB, STRIP1, STRN, STX10, STX16, STX16-NPEPL1, STX4, SUCLG1, SUGP1, SUPT4H1, SUPT5H, SUPV3L1, SWT1,
SYMPK, SYNJ2BP, SYNJ2BP-COX16, TAB3, TACO1, TAF8, TANGO6, TATDN3, TBC1D22B, TBC1D23, TBC1D2B, TBC1D31, TBC1D8B, TBL3, TBP, TBX6, TCEANC2, TCOF1, TERF2, THAP1, THAP11, THAP2, THAP4, THAP6, THRAP3,
THSD1P1, THYN1, TIAL1, TIMM10B, TIMM13, TIMM21, TIMM22, TLE4, TLN1, TM9SF4, TMED10, TMED5, TMED9, TMEM101, TMEM102, TMEM109, TMEM115, TMEM129, TMEM131, TMEM147, TMEM150A, TMEM160, TMEM161A, TMEM186, TMEM208,
TMEM214, TMEM217, TMEM222, TMEM33, TMEM41A, TMEM59, TMEM69, TMEM74, TMEM79, TMEM94, TMOD3, TMPO, TMTC3, TMUB1, TNFAIP1, TNPO2, TOGARAM1, TOMM40L, TOP3A, TOP3B, TOR1A, TOR1AIP2, TOR1B, TOR2A, TP53,
TPGS1, TPR, TPX2, TRAK2, TRAPPC10, TRAPPC2B, TRAPPC3, TRIP4, TRMT10A, TRMT10B, TRMT13, TRMT1L, TRMT44, TRPC4AP, TRUB1, TSC2, TSN, TSNARE1, TTBK2, TTC1, TTC13, TTC31, TTC33, TTI1, TTI2,
TTLL11, TTLL4, TUBGCP6, TUFM, TUT1, TVP23B, TXLNG, TXNDC9, TYW2, TYW3, U2AF1L4, UBA1, UBA52, UBAC1, UBALD1, UBE2D1, UBE2G2, UBE2H, UBE2N, UBE2V1, UBE3B, UBL3, UBL7, UBR2, UBXN4,
UBXN8, UCK1, UCKL1, UFSP2, UNK, UPF3B, USE1, USF1, USP30, USP35, USPL1, UTP11, VCPIP1, VEZT, VKORC1, VPS16, VPS41, VPS4B, VPS50, VRK1, VRK3, VTI1B, WAPL, WASF1, WASHC2C,
WASHC3, WASHC4, WBP2, WDPCP, WDR11, WDR24, WDR53, WDR59, WDR70, WDR81, WDR83OS, WDTC1, WRAP73, WRNIP1, WWOX, XPOT, XRRA1, YIPF2, YJU2, YME1L1, YWHAG, ZBTB11, ZC3H10, ZC3H11A, ZC3HC1,
ZCCHC8, ZCWPW1, ZDHHC16, ZFC3H1, ZFHX2, ZFP1, ZFP14, ZFP37, ZFR, ZFYVE1, ZKSCAN5, ZMAT2, ZMAT5, ZMPSTE24, ZNF112, ZNF132, ZNF133, ZNF140, ZNF154, ZNF155, ZNF165, ZNF169, ZNF17, ZNF174, ZNF175,
ZNF180, ZNF200, ZNF204P, ZNF211, ZNF221, ZNF222, ZNF223, ZNF224, ZNF225, ZNF226, ZNF227, ZNF229, ZNF230, ZNF233, ZNF234, ZNF235, ZNF239, ZNF24, ZNF25, ZNF26, ZNF260, ZNF268, ZNF276, ZNF277, ZNF283,
ZNF284, ZNF286A, ZNF286B, ZNF302, ZNF304, ZNF317, ZNF32, ZNF324B, ZNF331, ZNF337, ZNF33A, ZNF343, ZNF345, ZNF350, ZNF354A, ZNF354B, ZNF358, ZNF37A, ZNF37BP, ZNF384, ZNF416, ZNF417, ZNF418, ZNF419, ZNF420,
ZNF444, ZNF449, ZNF45, ZNF451, ZNF460, ZNF461, ZNF470, ZNF484, ZNF485, ZNF500, ZNF513, ZNF527, ZNF530, ZNF546, ZNF547, ZNF548, ZNF549, ZNF551, ZNF552, ZNF554, ZNF566, ZNF568, ZNF569, ZNF571, ZNF573,
ZNF582, ZNF584, ZNF585A, ZNF586, ZNF587, ZNF589, ZNF599, ZNF605, ZNF613, ZNF614, ZNF615, ZNF624, ZNF628, ZNF646, ZNF649, ZNF658, ZNF668, ZNF684, ZNF689, ZNF691, ZNF71, ZNF74, ZNF747, ZNF749, ZNF764,
ZNF772, ZNF773, ZNF774, ZNF776, ZNF785, ZNF79, ZNF790, ZNF8, ZNF805, ZNF814, ZNF815P, ZNF829, ZNF837, ZNF84, ZNF850, ZNF862, ZNF875, ZNF890P, ZNHIT2, ZNRD2, ZSCAN2, ZSCAN20, ZSCAN22, ZSCAN32, ZUP1,
ZW10
